8 iModulon
Methylotuvimicrobium buryatense 5GB1, iModulonDB, dataset modulome

Category: Uncharacterized
Method: independent component analysis of an RNA expression compendium
Expression variance explained: 2.15%

Member genes:
- mxaS (EQU24_RS18110): MxaS protein [Function unknown]
- moxR (EQU24_RS18120): MoxR family ATPase [Function unknown]
- moxI (EQU24_RS18125): methanol dehydrogenase [Cell wall/membrane/envelope biogenesis]
- moxG (EQU24_RS18130): cytochrome c(L), periplasmic [Energy production and conversion]
- moxJ (EQU24_RS18135): methanol oxidation system protein MoxJ [Amino acid transport and metabolism]
- moxF (EQU24_RS18140): PQQ-dependent dehydrogenase, methanol/ethanol family [Carbohydrate transport and metabolism]
